GO term: post-mRNA release spliceosomal complex
Species: Sus scrofa
Database: Gene Ontology annotations
Description: A spliceosomal complex that is formed following the release of the spliced product from the post-spliceosomal complex and contains the excised intron and three snRNPs, either U2 or U12, U5, and either U6 or U6atac.
Identifier: GO:0071014
Parent terms: is a spliceosomal complex
Child terms with annotated genes: U2-type post-mRNA release spliceosomal complex (3)
Aspect: cellular component
Evidence codes: IBA biological aspect of ancestor; IEA electronic annotation

Genes annotated directly (3):
- SDE2 (SDE2 telomere maintenance homolog): part of, IBA
- CWF19L1 (CWF19 like cell cycle control factor 1): part of, IBA
- ISY1 (ISY1 spliceosome associated protein): part of, IBA

Genes annotated directly: part of, IEA (17):
- AQR (aquarius intron-binding spliceosomal factor)
- BCAS2 (BCAS2 pre-mRNA processing factor)
- CDC40 (cell division cycle 40)
- CWC15 (CWC15 spliceosome associated protein homolog)
- DHX15 (DEAH-box helicase 15)
- EFTUD2 (elongation factor Tu GTP binding domain containing 2)
- LOC100624586 (small nuclear ribonucleoprotein-associated protein B)
- PPIL1 (peptidylprolyl isomerase like 1)
- PRPF19 (pre-mRNA processing factor 19)
- PRPF8 (pre-mRNA processing factor 8)
- SNRNP40 (small nuclear ribonucleoprotein U5 subunit 40)
- SNRPA1 (small nuclear ribonucleoprotein polypeptide A')
- SNRPD1 (small nuclear ribonucleoprotein D1 polypeptide)
- SNRPE (small nuclear ribonucleoprotein polypeptide E)
- SNRPF (small nuclear ribonucleoprotein polypeptide F)
- SNRPG (small nuclear ribonucleoprotein polypeptide G)
- SNW1 (SNW domain containing 1)

Genes annotated directly: part of, IBA; IEA (4):
XAB2, CRNKL1, CWF19L2, SYF2

Further genes annotated to more specific terms (2):
- GCFC2 (GC-rich sequence DNA-binding factor 2)
- TFIP11 (tuftelin interacting protein 11)
